# hard palate morphogenesis

Organism: Bos taurus
Source: Gene Ontology annotations
Aspect: biological process
Evidence codes: IEA electronic annotation

The developmental process by which a hard palate is generated and organized.

Genes annotated directly (2):
- NEUROG1 (neurogenin 1): involved in, IEA
- TIFAB (TIFA inhibitor): involved in, IEA

Identifier: GO:1905748
Synonyms: palatum durum morphogenesis
Parent terms: is a anatomical structure morphogenesis
